# TFAP4

Organism: Homo sapiens
Source: Harmonizome dataset Pathway Commons Protein-Protein Interactions
Set type: interacting protein
Association: protein-protein associations from low-throughput or high-throughput protein-protein interaction data
Measurement: association by data aggregation

transcription factor AP-4 (activating enhancer binding protein 4). Transcription factors of the basic helix-loop-helix-zipper (bHLH-ZIP) family contain a basic domain, which is used for DNA binding, and HLH and ZIP domains, which are used for oligomerization. Transcription factor AP4 activates both viral and cellular genes by binding to the symmetrical DNA sequence CAGCTG (Mermod et al., 1988 [PubMed 2833704]; Hu et al., 1990 [PubMed 2123466]).[supplied by OMIM, Jul 2009] (NCBI Entrez Gene Database, 7023)

Genes (100):
SUMO2, EHMT1, UHRF2, ARID1A, BRD7, CABIN1, HMGB1, UBC, NFIC, TP53, ELAVL1, POLE2, USF2, FBXW11, SAP130, SP3, NAV3, DNTTIP1, RAN, MYO10, HMGB3, THYN1, S100A8, SMARCC2, INO80E,
ZNF335, ARIH1, USP37, ARID2, UBP1, RAD50, ZNF462, SMARCB1, MTCL3, BTRC, ZZZ3, TUBGCP3, NUDC, PPP6R3, APEX1, ZBTB7A, SUN2, OGT, ZRANB1, DDX39B, CLPX, USP47, CLOCK, NR2F1, SP1,
XRCC5, MDC1, VRK1, NRDC, TOPBP1, TERF2, TERF2IP, NR2F2, TFCP2L1, SMARCE1, NFATC2, BRCA1, MBD2, NGEF, GTF2I, PDCD4, TTF2, ESRRA, BTAF1, TFCP2, MIDEAS, SKP1, HPF1, SIN3B, NR2F6,
HIVEP2, PARP2, ZBTB7B, PCNA, CDC25B, HMGB2, SRP54, NFIA, EHMT2, CTBP1, HIVEP1, ZHX3, CHRAC1, PRDM16, HDAC1, WIZ, PKNOX1, HNF4A, YEATS2, CKAP5, CTCF, HDAC2, CUL1, MTA3, MDM2

Link: http://www.ncbi.nlm.nih.gov/gene/7023
